Organism: Homo sapiens
Source: Harmonizome dataset TISSUES Text-mining Tissue Protein Expression Evidence Scores
Set type: tissue
Association: protein-tissue associations from automated text-mining of biomedical literature
Measurement: association by text-mining

Genes (281):
GUSB, BMP2, IFITM5, KIN, LRBA, MRS2, BGLAP, BMP7, CSN1S1, ALPG, ALPL, ALPP, PTH, MUSTN1, DNAJC22, SAC3D1, TMEM38B, RUNX2, KRT6A, NSL1, IGF1, SOST, MPI, CALU, TIMM10B,
SAXO6, POLR3H, ACP3, SOX9, COL10A1, AGPS, TGFB1, PCNA, PRB4, LCMT2, BMP4, MMP13, CAT, COL1A2, SPP1, SP7, WFDC13, COL1A1, GSR, SOD2, MUC5B, CDT1, SOX5, GDF5, FGF2,
NCR3, ACAN, VEGFA, ADH1A, BMP3, SPINK6, ODC1, IQUB, F9, IDI2, MYB, PTGS2, RAB17, BAIAP2, TECR, BMP6, KRT6B, CCN1, ADGRL4, IDI1, SRM, PRODH, NOG, MATK, SPINK9,
DKK1, MGAM, PGM2, CTU1, KRT9, COL2A1, PTGDR, RCC2, GDF6, RPL13, NOC2L, BAMBI, CALCA, CXCL12, GLB1, KREMEN2, IDH2, KRT72, SLC7A4, SPARC, LOX, SOX6, DECR1, IHH, GDF7,
APEH, TNFRSF11B, SUCLA2, TERF1, GLDC, PCK2, PGD, DHX9, LRP5, PCK1, NTPCR, THBS2, AIF1, PTHLH, FDFT1, MAP2K4, TBXT, CDH15, PHLPP1, TGM1, CASD1, SRRM2, PRB2, PAPSS1, RNF123,
ARAF, GABARAPL2, IBSP, DHX15, MIPEP, ELAC2, SQLE, GLUL, DSC2, MXD1, DNAH8, SERPINB6, MSTN, CTSK, GLO1, PFDN4, CRTAP, BMP5, MDH2, GPNMB, FGF1, DYNC2H1, DTL, NETO2, ABI3,
RNASEH2A, RNMT, MDH1, SNRK, GPANK1, UBN1, ADH4, MAPK6, MNX1, ALDH4A1, MMP9, FOXL2, RNF2, LRRC38, RBSN, SMAD6, MON1A, G6PD, CHEK2, MT4, KLK8, SOCS2, GALR1, TIPARP, H3-7,
RNF25, PPA1, GLI1, H3-3A, H3-3B, ADH1B, ADH6, OTC, BRD7, INS, BIN2, NGF, P3H1, TSPO, MGAT1, AMD1, HSPA1L, ALOX5, GC, ASL, KRT16, UGP2, TRIM37, PTGER4, AHCYL1,
PTN, STAG2, BBS9, H2AC7, MLH3, H2AC14, H2AC12, HACL2, FOXD3, H2AJ, CTSH, MACROH2A2, SRR, H2AC17, H2AB1, H2AZ2, FST, H2AB2, H2AC11, COL9A1, ADAMTS3, GREM2, KIRREL2, H2AC8, H2AC4,
KLK7, SKAP2, NYX, MAFF, LRP4, CREB3L1, HIF1A, CLPB, LDLRAD4, DNA2, MACROH2A1, KLK14, SERPINH1, CXCR4, EFEMP2, NOTCH1, C1R, MAGEE1, SRPX2, FAM120A, SERPINA4, SRL, ALB, KRT84, AMIGO2,
MARS1, TAC1, ITGA2, ISYNA1, RICTOR, SULT1E1, ELOVL5, COL11A2, GPI, CDH11, CHRD, FGFR3, DSC1, LPCAT3, FLG, ADAMTS4, DCXR, PTGER2, FDPS, ALDH18A1, PLCB4, MINK1, HMBS, NELL1, YJU2B,
CTPS1, FKBP10, TUBA1A, SMPD3, COL11A2P1, FGFR1

Gene list: callus
Undifferentiated tissue that develops on or around an injured or cut plant surface or in tissue culture. (BRENDA Tissue and Enzyme Source Ontology, BTO_0001010)
